CD276
Homo sapiens, miEAA, NPInter precursor

microRNAs (3):
- hsa-mir-1301
- hsa-mir-1260b
- hsa-mir-421
